ventriculus
Homo sapiens, Harmonizome dataset TISSUES Text-mining Tissue Protein Expression Evidence Scores

1. A hollow digestive organ, especially the stomach of certain insects or the gizzard of a bird. 2. The digestive cavity in the body of a sponge. (BRENDA Tissue and Enzyme Source Ontology, BTO_0002263)

Set type: tissue
Association: protein-tissue associations from automated text-mining of biomedical literature
Measurement: association by text-mining

Genes (181):
MYLK, CALD1, TPM1, CALM3, CALM2, CALM1, VCL, MYL12A, DNAH8, MYLK3, ENTPD2, MYLK2, NT5C1B, TPM2, CSN1S1, TNNT2, NT5E, ACTG2, TAGLN, S100A11, HSD11B2, NEXN, ACTG1, MYL9, PPP1R12A,
MB, PPP6R1, PYGB, PYGL, PYGM, SRI, NTS, PPM1M, ENTPD1, SYNM, GGA1, NKX3-2, MYL6, FN1, TTN, RCN1, GAST, ACTB, GRP, GOT1, S100A6, MYO1A, SST, PLS1, MGAM,
ALPG, ALPL, ALPP, MYH11, ALB, IFITM2, MLN, TEAD3, GOT2, SAMD4A, ANXA6, PPY, GSN, SELENOW, ACTN1, CKM, DNM2, SLC45A2, TPM3, ACTN2, ARPC5, APOBEC2, PDP1, NT5C1A, CKB,
SIK3, CSNK2B, TNC, MYL2, TNNT1, SYNPO2, ARPC2, PRP4K, FLNA, ANK1, TLK1, SFPQ, CDH4, CKMT1A, SYCN, SVIL, JAG2, ARHGEF6, STK4, TRA2B, ZYX, CKMT2, RHOBTB2, MAP4K5, HRH2,
PRKD3, PLK4, ATP11A, POLR1D, MS4A3, SDF4, LMBR1, CKMT1B, KDM5A, TGM6, IGFBP2, LMAN1, RBM4, GKN1, NID1, GCG, KLF7, HACD3, LEO1, DES, FXYD5, MYL11, GOT1L1, CDH13, TGM3,
ALAD, SERPINA4, TAGLN2, NEBL, SLC3A2, ITGB1, ACTN4, CDK1, RXYLT1, MARK2, MYH9, SRSF3, PPP1R1A, TUBB, PRKCZ, SRF, SZRD1, GHSR, ANXA1, DMD, POTEI, ST6GALNAC1, ACT, DAXX, FKBP10,
LRG1, POTEF, DYRK1A, RPL5, DSTN, RAB10, GHRL, MYH10, CDIPT, PLN, MYBPC1, ATAD3A, FAM20C, ITPA, MYH2, HTR1F, MYOM2, FLNB, HLA-DQB1, SMTN, AK1, SRRM1, PXN, RBMS1, MYO5A,
FLNC, RAP2B, RAB1B, SAR1A, ARF3, CAPN2
